# psmd12

Organism: Danio rerio
Source: FishEnrichr library GO Biological Process 2018
Set type: genes annotated to a Gene Ontology biological process

Genes (53):
ubap1la itchb LOC100333926 uba7 hecw2a armc8 siah1 psma5 dcaf11 cops3 rmnd5b si:ch211-284e13 si:dkey-23n7 siah2l psmd4b cdc34a ube2r2 LOC100535316 ube2wb trim2b otud7b psmd11a psmd4a rad23aa rad23ab
rbx1 si:ch211-278j3 tollip si:ch211-256e16 abtb1 psmd11b itcha klhl24b cdc34b rnf146 wu:fj30f06 ddb1 si:ch211-274p24 uba1 ubap1lb kbtbd12 ubxn2a maea ube2g2 chfr arih1l LOC100334314 hace1 trim2a klhl24a
psmd13 trip12 hecw1b
